Gene list: Rodrigues blindness
Species: Homo sapiens
Database: Enrichr library Rare Diseases AutoRIF Gene Lists
Set type: genes associated with a disease
Resource: https://amp.pharm.mssm.edu/geneshot/

Genes (14):
- ABO (ABO, alpha 1-3-N-acetylgalactosaminyltransferase and alpha 1-3-galactosyltransferase)
- ANGPTL4 (angiopoietin like 4)
- CASP3 (caspase 3)
- ERG (ETS transcription factor ERG)
- GCA (grancalcin)
- LUM (lumican)
- MYD88 (MYD88 innate immune signal transduction adaptor)
- PDE6B (phosphodiesterase 6B)
- POLE (DNA polymerase epsilon, catalytic subunit)
- POMC (proopiomelanocortin)
- REN (renin)
- RPE (ribulose-5-phosphate-3-epimerase)
- TLR2 (toll like receptor 2)
- VEGFA (vascular endothelial growth factor A)
